Organism: Homo sapiens
Source: MSigDB 2026.2.Hs, GO cellular component

Members (10):
- BECN1 (beclin 1)
- GCK (glucokinase)
- GRK2 (G protein-coupled receptor kinase 2)
- HK1 (hexokinase 1)
- HK2 (hexokinase 2)
- HK3 (hexokinase 3)
- HKDC1 (hexokinase domain containing 1)
- LRRK2 (leucine rich repeat kinase 2)
- QTRT1 (queuine tRNA-ribosyltransferase catalytic subunit 1)
- QTRT2 (queuine tRNA-ribosyltransferase accessory subunit 2)

Set: GOCC_CYTOPLASMIC_SIDE_OF_MITOCHONDRIAL_OUTER_MEMBRANE
cytoplasmic side of mitochondrial outer membrane
Exact source: GO:0032473
